GO term: small RNA 2'-O-ribose methyltransferase activity
Species: Schizosaccharomyces pombe
Database: Gene Ontology annotations
Description: Catalysis of the transfer of a methyl group from S-adenosyl-L-methionine to the oxygen atom of a nucleoside residue in a small RNA molecule. Reaction: S-adenosyl-L-methionine + small RNA = S-adenosyl-L-homocysteine + small RNA containing a 3'-terminal 2'-O-methylnucleotide.
Identifier: GO:0090486
Synonyms: small RNA 2'-O-methyltransferase; small RNA 2'-O-methyltransferase activity
Parent terms: is a RNA 2'-O-methyltransferase activity
Child terms with annotated genes: U6 snRNA 2'-O-ribose methyltransferase activity (1)
Aspect: molecular function
Evidence codes: IEA electronic annotation; ISO sequence orthology

Genes annotated directly (1):
- hen1 (S-adenosylmethionine-dependent methyltransferase): enables, IEA; ISO

Further genes annotated to more specific terms (1):
fib1
